Organism: Saccharomyces cerevisiae S288C
Source: Saccharomyces Genome Database phenotype annotations

Genes whose perturbation gives this phenotype (1):
- CLD1 (carboxylic ester hydrolase): null, classical genetics, monolyso-CL not detected in mitochondria PMID:19244244

Phenotype: chemical compound accumulation: absent (2-monolysocardiolipin)
Parent terms: is a chemical compound accumulation: absent
